Organism: Homo sapiens
Source: Harmonizome dataset TargetScan Predicted Nonconserved microRNA Targets
Set type: microRNA
Association: target gene-microRNA associations predicted using nonconserved miRNA seed sequences
Measurement: association by computational motif search

Genes (714):
DDHD1, SLC37A4, DAXX, ACKR5, ARPP21, PARM1, CACTIN, FBLN1, PGAP3, M1AP, HPDL, C3orf52, CTSO, DDB1, ADHFE1, LHFPL6, XKRYP7, ADAMTS1, KCNJ2, MRPL19, UGGT1, LOC286238, WHR1, CNPPD1, NXNL2,
CNPY4, TFAP2E, ZKSCAN7, SLC9B2, TUBAL3, PRMT2, CDC25A, NEDD1, UBTD2, ZPLD1, GPKOW, IL11, OGFOD3, MED22, GCSAM, AUNIP, RGS22, NUB1, SPRY2, C9orf40, AHRR, APOBEC3C, SIM2, ZNF577, ZNF257,
POMK, TAP2, TMEM44, XKRY, SAMD12, CHCT1, R3HDML, IL24, FHAD1, RINL, MOGAT3, CHRNA7, ZNF829, SACK1E, TTC8, ZNF250, WIPF1, MYRIP, SUCO, SNX11, RPUSD4, HIVEP2, MGST3, CHRNB1, SLC68A1,
SP1, MAPKAPK3, PDE1A, ITGAL, MLPH, CD200, ZNF135, CHST5, DNMT3A, WDR17, SPAG17, FHL2, CTAGE1, DNAJC3, TMEM212, PLA2G4B, SULT1A1, RSU1, BLZF1, HAUS2, ZNF575, JMJD7-PLA2G4B, RNASEH2A, TMEM231, SPOCD1,
LINC02902, PRRG1, TCEA3, IL15RA, SLA2, SPTLC1, RAD18, CD86, RUFY2, FUNDC2, PABPC4L, RPL28, GPLD1, TRIM25, IFT38, CA4, ZNF517, RIPOR2, DRC9, PPP1R1A, GLYAT, TNNT2, PDIA4, ZNF503, ZNF502,
PATZ1, MYO7A, TDRD9, GREB1, TTLL3, TEX38, HTR3B, NDUFV3, STAG3L3, STAG3L2, SLC35E4, SLFN5, C12orf43, TMEM217, MEGF11, ARPC4-TTLL3, APOBR, PIGO, GLB1L2, CFD, KCP, PHETA1, ALDH1B1, KRIT1, ETHE1,
HOXD1, PDPR, TRIM56, C20orf96, EFCAB13, AGO1, MEDAG, AMER1, FUT3, NXPH4, LMNA, BPHL, TFCP2L1, AP4S1, DBNDD2, BUD23, FUT2, THNSL2, DCAF11, DTX4, GDF11, NDRG1, ADCY2, ADCY6, HSD17B7,
C22orf23, LDHAL6A, PLEKHG6, AXDND1, WFDC1, ATG10, RAP1GAP, FLI1, EMX1, CFLAR, TMEM140, STUB1, SHE, CST8, BMP6, ZNF696, ANKS3, CMBL, GSG1, CRIP3, AUTS2, DBR1, FEM1A, KANSL2, SLC2A11,
ALS2CL, WSB2, KLK7, TMEM156, SF3B3, PCDHA9, MGAT1, KLC4, FOXF2, SREK1IP1, UTP14C, BRCA2, HINT1, KLK2, TFDP2, MIS18A, GPR26, ALKBH4, ZNF716, IL22RA1, PLIN5, RAD51, KATNAL1, RAX, ABHD12B,
SART1, CIAO3, SACK1G, LIMD2, SMOC1, ZNF337, CYP27A1, BCL2L2-PABPN1, ANGPTL7, SLC6A1, ARSD, DCAF16, PABPN1, PAQR7, NAALADL2, FBXO30, GAGE1, PTGDR, LINC02872, GRAP, MECR, LRRC75A, ADORA3, CLRN1, CCDC47,
ANKRD36B, FBXO17, HTRA2, SNX24, USP14, KDM4A, MAP3K15, LPP, MRPS27, CX3CL1, ZNF544, BAK1, APOBEC3D, IGSF9B, ZFAND4, USP49, ERN2, GSTM2, GSTM1, COL16A1, ANKFY1, AADACL3, TRIB3, WHAMM, ZNF707,
CACNA1I, KDR, ATF6B, P2RX6, IL21R, POLR1B, DUSP7, MESP2, AMZ1, TMEM250, DLG2, KCNV1, SUSD5, GSTM4, PYCR1, ZNF786, RTN4RL1, VRTN, RAX2, ARHGAP4, OASL, NUDT16, SEPTIN3, ZFTA, HMGXB4,
CELSR1, HLCS, NCAPH, OSM, ZNF425, INPP5B, RILPL1, ARK2C, RAB20, SLC25A42, PDZD4, TGIF2, HSPA12B, NR4A1, AQP6, RASSF8, KAZN, ZNF48, GFAP, NAGA, MAML3, MTHFR, RASSF5, GABRA3, CREB3L2,
WFDC8, PDGFD, CRB2, TAF8, DNAL4, THAP11, MACROH2A1, ERBB2, STPG1, CCDC88B, SLC45A2, ERG, COG4, NIPAL1, FRS3, MED29, JHY, NECTIN2, ANKRD22, ALDH1A3, CYB5B, CASP8, SIRPB1, FOXD4L1, LSM1,
RBBP5, CCDC40, PATE2, ZNF146, FOSL2, FBXO27, GFI1B, ALDH3B1, NSFL1C, TMPRSS11B, MYD88, RIMKLB, PLEKHA5, NDUFA5, RAB6B, GSTCD, FPGS, CHIT1, HMGXB3, TTL, FOXD4L5, FOXD4L6, AIFM2, TP53RK, SPATA2L,
FOXD4L3, AIF1L, RAB3D, PLA2G3, CDC7, FOXD4L4, DIRAS2, DTYMK, BLOC1S6, HNRNPAB, GJA3, ZBTB42, CAMKK1, LINC02693, SFRP1, KCNN4, CFAP91, YEATS4, CDON, ADAMTS16, H2BC18, PRND, PLEKHM1, MEPCE, C21orf58,
DES, NGB, BRD4, RAD50, POLM, SLC25A25, DENR, GDAP1L1, ANGPTL1, DSN1, GATC, PFAS, RABIF, CDK5R2, FAM110C, ORC4, VSTM2L, NKPD1, RIPOR3, TRIB1, CDC25B, DSG3, SLC38A12, KCTD7, PLA2G4F,
TBC1D2B, TMEM236, MTG1, MYADM, CHRM2, SACK1H, ZNF92, DEGS1, AKT2, SOST, DSTYK, FRAT2, ZNF563, CXCL11, HNF1B, CCDC137, GIMAP8, GRAMD1C, TDRD1, OPA3, CAPS, PRAMEF16, PRAMEF17, COX11, KIAA0930,
TM7SF3, ARHGAP22, CYP27C1, KLF2, SLC28A3, KLHDC7A, BAG1, IFNLR1, FBXO46, CTDSP1, RPH3AL, RASA4, IL27RA, PRPF4, SUSD6, PLEKHA8, LRRFIP1, STAM2, NHSL3, NPLOC4, SVOP, USP28, ZNF248, TUBGCP5, TIGD6,
ZNF74, TLE3, UBAP2L, C5AR1, DIXDC1, TRABD2B, RBM14, ASRGL1, ACTR1A, LMX1B, SDR42E1, ZNF562, ATG16L1, ZNF708, CAMTA1, CASP14, RDH5, RNF112, LHX1, GYPC, MDGA1, MED10, DZIP1, ZNF365, IFFO1,
ZNF814, AARS2, GNA15, PALM2AKAP2, MAP6D1, PIGM, FUT4, HOOK1, ADIPOR2, KNDC1, SPAG7, RTL10, RSAD1, MLH3, ZNF721, SLC17A6, PPP1R2, SLC35F6, ODF2L, FNIP1, ABL1, GSE1, TRAPPC6B, COG8, PDF,
MOB3A, SPRYD7, S1PR5, TMLHE, TRIM62, ARF3, LPAR2, NOSTRIN, PRR11, ZNF25, CYP4F2, ZNF197, MAPDA, IL6R, UST, CEP126, USP51, PDCD1LG2, CTTN, ELL, TET2, PRSS35, CEP68, EXOSC2, FGL2,
SCN9A, MYOM3, GALNT6, GOSR2, RFK, CTSB, ZNF506, G2E3, POFUT1, ALDH8A1, RPL37, PPP1R12C, MRPL57, CHST13, C8orf44, SLC11A2, TSPAN5, JPH4, MRTO4, CTSV, PRMT5, ZNF286B, EXOC5, C14orf119, IQSEC3,
C1QTNF8, SRRM3, LRPPRC, DERL1, SERINC1, DHX37, OLFML2B, RTP1, DRAM1, CHTF8, MIEF1, SLC30A5, ACOT13, SYT13, PACSIN2, PVR, KLHDC4, NIT1, SIK2, LRRC8E, ANHX, SOHLH1, KCNH6, SIAE, GTF2H5,
FKBP9, HSD11B2, AK5, SMCR8, FOXRED2, HPS3, C22orf46P, RAB29, TBX2, DNAJB7, SLC19A3, HHIPL1, PPP2R5D, ZBTB39, ARSA, ZNF230, LINC02913, SIDT2, KIF1C, SRR, NGDN, RUNDC1, PDE4C, PYM1, COLQ,
KRT222, FOXR2, SLC39A9, ARPC3, NSUN4, FBXO48, ITCH, DLX4, C6orf132, ATP1A2, KLRG1, PLCL1, CDCA4, OTOR, RAD9A, CCDC152, CARNS1, HNRNPA2B1, TBX19, DHH, SLC25A15, CSNK2B, PBLD, CD9, TAF5L,
GPD1, KCNN3, ATP11A, BCLAF3, KIF1B, MPEG1, DLG3, TNFSF13B, TARDBP, CHRNA2, PLPP4, CLSTN1, TNFRSF13B, MYCBP, OSBPL5, ARHGAP19, ZNF561, GINS1, PXN, SLC33A1, L3MBTL1, SCN4B, GDE1, NAPEPLD, RGL3,
SLC26A9, ZNF426, ZSCAN29, CYBC1, ST6GALNAC3, BCL2L11, MRPS18B, FRMD7, CR1, FLT3, POGZ, COL26A1, SEMA3A, SIGLEC5, KCNK5, KCNK3, PIWIL1, CCDC68, TMEM179, CCNYL1, HNRNPK, MINAR1, PGRMC2, NCAPG2, ARFGEF2,
NDUFC2, CLDN2, FLCN, TMPRSS6, CYLD, SERTAD3, CLYBL, LOC200726, CKAP4, DISC1, THAP2, SSTR3, HIPK2, SLC10A3

Set: hsa-miR-1224-3p
Link: http://www.targetscan.org/cgi-bin/targetscan/vert_70/targetscan.cgi?mirg=hsa-miR-1224-3p
